mitochondrial neurodevelopmental disorder with abnormal movements and lactic acidosis, with or without seizures
Homo sapiens, Rat Genome Database disease ontology annotations

An autosomal recessive intellectual developmental disorder characterized by delayed psychomotor development, intellectual disability, and abnormal motor function, including hypotonia, dystonia, ataxia, and spasticity that has material basis in homozygous or compound heterozygous mutation in the WARS2 gene on chromosome 1p12.

Identifier: DOID:0070751
Synonyms: mitochondrial neurodevelopmental disorder with abnormal movements and lactic acidosis and with or without seizures; NEMMLAS; NEURODEVELOPMENTAL DISORDER, MITOCHONDRIAL, WITH ABNORMAL MOVEMENTS AND LACTIC ACIDOSIS, WITH OR WITHOUT SEIZURES
Parent terms: is a autosomal recessive intellectual developmental disorder
Evidence codes: IAGP association of genotype and phenotype

Genes annotated directly (3):
- ELAC2 (elaC ribonuclease Z 2): IAGP from ClinVar PMID:28492532
- KIZ (kizuna centrosomal protein): IAGP from ClinVar PMID:24680887
- WARS2 (tryptophanyl tRNA synthetase 2, mitochondrial): IAGP from ClinVar; IAGP from OMIM; IAGP from ClinVar PMID:17576681; 3 more
